Pathway: TNFSF8
Species: Homo sapiens
Database: Institute of Bioinformatics, Enrichment Map gene sets

Genes (9):
- NFKB2 (nuclear factor kappa B subunit 2)
- TRAF1 (TNF receptor associated factor 1)
- REL (REL proto-oncogene, NF-kB subunit)
- NFKB1 (nuclear factor kappa B subunit 1)
- RELA (RELA proto-oncogene, NF-kB subunit)
- TNFRSF8 (TNF receptor superfamily member 8)
- RELB (RELB proto-oncogene, NF-kB subunit)
- MAPK1 (mitogen-activated protein kinase 1)
- TRAF3 (TNF receptor associated factor 3)
